# regulation of G1/S transition of mitotic cell cycle

Organism: Dictyostelium discoideum
Source: Gene Ontology annotations
Aspect: biological process
Evidence codes: IBA biological aspect of ancestor

Any signaling pathway that modulates the activity of a cell cycle cyclin-dependent protein kinase to modulate the switch from G1 phase to S phase of the mitotic cell cycle.

Genes annotated directly (1):
- psmE3 (proteasome activator 28 subunit): involved in, IBA

Further genes annotated to more specific terms (1):
- rblA (Rb-like protein)

Identifier: GO:2000045
Parent terms: is a regulation of mitotic cell cycle phase transition; is a regulation of cell cycle G1/S phase transition
Regulates: regulates G1/S transition of mitotic cell cycle
Child terms with annotated genes: negative regulation of G1/S transition of mitotic cell cycle (1)
